Organism: Homo sapiens
Source: Rat Genome Database disease ontology annotations
Evidence codes: EXP inferred from experiment; HEP high-throughput expression pattern; IAGP association of genotype and phenotype; IDA direct assay; IEP expression pattern; ISO sequence orthology

Genes annotated directly (42):
- RNU4-2 (RNA, U4 small nuclear 2): IAGP from ClinVar PMID:25741868
- GALC (galactosylceramidase): IAGP from ClinVar PMID:23462331
- GABRG2 (gamma-aminobutyric acid type A receptor subunit gamma2): EXP from CTD PMID:25362483; IAGP from ClinVar PMID:25741868
- ANO3 (anoctamin 3): EXP from CTD PMID:25344690
- CACNA1H (calcium voltage-gated channel subunit alpha1 H): IAGP from ClinVar PMID:25741868
- PCDH19 (protocadherin 19): IAGP from ClinVar PMID:25741868
- RYR2 (ryanodine receptor 2): IAGP from ClinVar PMID:25741868
- STX1B (syntaxin 1B): EXP from CTD PMID:25362483
- MTOR (mechanistic target of rapamycin kinase): IAGP from ClinVar PMID:25741868
- SLC30A3 (solute carrier family 30 member 3): IAGP from ClinVar
- DYRK1A (dual specificity tyrosine phosphorylation regulated kinase 1A): susceptibility, ISO PMID:29223763
- RYR1 (ryanodine receptor 1): IAGP from ClinVar PMID:25741868
- SCN2A (sodium voltage-gated channel alpha subunit 2): EXP from CTD PMID:25344690; IAGP from ClinVar PMID:25741868
- SCN8A (sodium voltage-gated channel alpha subunit 8): IAGP from ClinVar PMID:23708187
- MMP9 (matrix metallopeptidase 9): IEP PMID:17529876
- NF1 (neurofibromin 1): IAGP from ClinVar PMID:10678181
- ACTB (actin beta): ISO PMID:23237195
- NRG1 (neuregulin 1): HEP PMID:16690933
- AVP (arginine vasopressin): ISO PMID:12438923
- SMPD4 (sphingomyelin phosphodiesterase 4): IAGP from ClinVar PMID:25741868
- GOT1 (glutamic-oxaloacetic transaminase 1): ISO PMID:24373994
- CACNA1A (calcium voltage-gated channel subunit alpha1 A): IAGP from ClinVar PMID:25741868
- IL1B (interleukin 1 beta): ISO PMID:16393156
- RPS6KA3 (ribosomal protein S6 kinase A3): IAGP from ClinVar PMID:25741868
- PTPN11 (protein tyrosine phosphatase non-receptor type 11): IAGP from ClinVar PMID:11992261
- HCN1 (hyperpolarization activated cyclic nucleotide gated potassium channel 1): ISO PMID:15837575
- SLC6A8 (solute carrier family 6 member 8): IAGP from ClinVar PMID:15154114
- NPY (neuropeptide Y): ISO PMID:15800380
- USH2A (usherin): IAGP from ClinVar PMID:10729113; IAGP from ClinVar PMID:24944099
- GOT2 (glutamic-oxaloacetic transaminase 2): ISO PMID:24373994
- ARID1B (AT-rich interaction domain 1B): IAGP from ClinVar PMID:23815551
- TNFRSF1A (TNF receptor superfamily member 1A): IAGP from ClinVar PMID:25741868
- CASP12 (caspase 12 (gene/pseudogene)): ISO PMID:18675883
- OCA2 (OCA2 melanosomal transmembrane protein): IAGP from ClinVar PMID:23010199
- CLTC (clathrin heavy chain): IAGP from ClinVar PMID:25741868
- IL1RN (interleukin 1 receptor antagonist): IDA PMID:16393156
- NSD1 (nuclear receptor binding SET domain protein 1): IAGP from ClinVar PMID:12464997
- SCN1B (sodium voltage-gated channel beta subunit 1): EXP from CTD PMID:25362483
- SIN3A (SIN3 transcription regulator family member A): IAGP from ClinVar PMID:28492532
- IMPA2 (inositol monophosphatase 2): EXP from CTD PMID:15557493
- SCN1A (sodium voltage-gated channel alpha subunit 1): EXP from CTD PMID:21480876; IAGP from ClinVar; IAGP from ClinVar PMID:11940708; 2 more | susceptibility, ISO PMID:20410126
- HCN2 (hyperpolarization activated cyclic nucleotide gated potassium and sodium channel 2): IAGP from ClinVar PMID:25741868; ISO PMID:15837575

Further genes annotated to more specific terms (8):
GABRD ADGRV1 CPA6 ATP6V0C ANO4 SLC32A1 SCN1A-AS1 SCN9A

Disease: Febrile Seizures
Seizures that occur during a febrile episode. It is a common condition, affecting 2-5% of children aged 3 months to five years. An autosomal dominant pattern of inheritance has been identified in some families. The majority are simple febrile seizures (generally defined as generalized onset, single seizures with a duration of less than 30 minutes). Complex febrile seizures are characterized by focal onset, duration greater than 30 minutes, and/or more than one seizure in a 24 hour period. The likelihood of developing epilepsy (i.e., a nonfebrile seizure disorder) following simple febrile seizures is low. Complex febrile seizures are associated with a moderately increased incidence of epilepsy. (From Menkes, Textbook of Child Neurology, 5th ed, p784)
Identifier: DOID:9007956
Synonyms: COMPLEX FEBRILE SEIZURES; Febrile Convulsion; Febrile Convulsions; Febrile Convulsion Seizure; Febrile Convulsion Seizures; Febrile Fit
Parent terms: is a epilepsy
Child terms with annotated genes: generalized epilepsy with febrile seizures plus (11); familial febrile seizures (6)
